GO term: flavone biosynthetic process
Species: Arabidopsis thaliana
Database: Gene Ontology annotations
Description: The chemical reactions and pathways resulting in the formation of flavones, a class of pigmented plant compounds based on 2-phenyl-4H-1-benzopyran-4-one (2-phenylchromone).
Identifier: GO:0051553
Parent terms: is a flavonoid biosynthetic process; is a pigment biosynthetic process; is a flavone metabolic process
Child terms with annotated genes: flavonol biosynthetic process (25); quercetin biosynthetic process (1)
Aspect: biological process
Evidence codes: IEA electronic annotation

Genes annotated directly (1):
- DMR6 (2-oxoglutarate (2OG) and Fe(II)-dependent oxygenase superfamily protein): involved in, IEA

Further genes annotated to more specific terms (26):
- FLS3 (flavonol synthase 3)
- UGT78D3 (UDP-glucosyl transferase 78D3)
- UGT89B1 (UDP-glucosyl transferase 89B1)
- AT5G17040 (UDP-Glycosyltransferase superfamily protein)
- FLS5 (flavonol synthase 5)
- MYB111 (myb domain protein 111)
- UGT73C6 (UDP-glucosyl transferase 73C6)
- FLS6 (flavonol synthase 6)
- UGT73B4 (UDP-glycosyltransferase 73B4)
- AT1G06000 (UDP-Glycosyltransferase superfamily protein)
- UGT73B3 (UDP-glucosyl transferase 73B3)
- OMT1 (O-methyltransferase 1)
- UGT73B1 (UDP-glucosyl transferase 73B1)
- RHM3 (rhamnose biosynthesis 3)
- FLS4 (flavonol synthase 4)
- UGT73B2 (UDP-glucosyltransferase 73B2)
- MYB11 (myb domain protein 11)
- RHM1 (rhamnose biosynthesis 1)
- UGT78D2 (UDP-glucosyl transferase 78D2)
- FLS2
- AT2G22960 (alpha/beta-Hydrolases superfamily protein)
- FLS1 (flavonol synthase 1)
- UGT73B5 (UDP-glucosyl transferase 73B5)
- UGT78D1 (UDP-glucosyl transferase 78D1)
- MYB12 (myb domain protein 12)
- MUM4 (NAD-dependent epimerase/dehydratase family protein)
